GOBP_CEREBELLAR_GRANULAR_LAYER_DEVELOPMENT
Homo sapiens, MSigDB 2026.2.Hs, GO biological process

cerebellar granular layer development

Exact source: GO:0021681

Members (11):
CBLN1 CEND1 FAIM2 GRID2 KIF14 KNDC1 MDK NRXN1 OPHN1 PROX1 TTBK2
